GOBP_POSITIVE_REGULATION_OF_EXTRACELLULAR_MATRIX_ORGANIZATION
Mus musculus, MSigDB 2026.2.Mm, GO biological process

positive regulation of extracellular matrix organization

Exact source: GO:1903055

Members (34):
Abl1 Agt Bmp2 Carmil2 Cflar Clasp1 Clasp2 Colgalt1 Cpb2 Cttn Ddr2 Efemp2 Emilin1 Fscn1 Ier3ip1 Il6 Mad2l2 Meltf Ndrg4 Pdpn Plau Plaur Popdc1 Rb1 Rgcc
Sema5a Smad3 Smad4 Sox9 Stat3 Tgfb1 Tgfb2 Tgfbr1 Tnxb
